ZNF217 (zinc finger protein 217)
Homo sapiens, ChEA3 tissue library, endocrine glands

Content: genes co-expressed with the factor in samples of this tissue

Co-expressed genes (299):
SP1, ODAD2, MICAL2, THSD4, SYNJ2, PHLDA1, TWF1, SMAD3, WNT5A, WDFY1, INHBA, ACTBL2, ARSI, CDCP1, KRT79, TRIO, EGFR, CTC-471F3.5, IPO7, RALGAPB, SLC5A4, NRIP1, NETO1, RUNX2, SOCS6,
MYOCD, EDEM1, NID2, ANKRD28, ITCH, TANC2, HMGA1, APCDD1L, UGT1A10, CNBD1, ANKRD20A7P, ITPRID2, LHFPL2, GRPR, MYO1E, JAK1, IGHV1OR15-6, COL7A1, COL12A1, SNX18P9, TOX2, CUL4B, XPOT, UGT1A8, SPOCK1,
RTTN, AGRN, EVC, ARHGAP29, IL1B, BNIP3P4, RP1-290F12.3, SPANXA1, SPANXA2, ENTPD4, SLC17A9, NF1P2, AL109923.1, FCHSD1, DRD3, USP24P1, C15orf62, RP11-100E13.3, PPP4R3C, POLR2M, RXFP2, SPATA31C2, AJAP1, PLEKHA7, NCKAP5,
RP11-566K19.8, SLC4A7, PATE3, LA16C-60H5.7, RESF1, PATE1, HMGA1P1, RGMB, NUP98, RP1-21O18.3, AC005336.4, THEMIS2, RP11-566K19.11, FLYWCH1P1, AC009133.23, MRC2, UGT1A9, OR52D1, ZFP91, ADGRL4, RP11-460B17.1, AFAP1, RP11-456J20.1, BICD1, RP11-553L6.3,
HTR2C, OR51I1, OR51B4, AL589743.1, TRAM2, MMP13, RP11-345K9.3, PPP4R4, PLCG1, ZBTB38, PANX3, FN1, PDCD1LG2, TGIF1, ITGA2, RP11-553D4.2, CYP4F11, RNF169, CXCL6, KCNK1, ARAP3, RAI14, OR51B5, VMP1, SLFN5,
ASXL1, ANGPTL2, GCN1, RP11-56B16.2, PICALM, OR51B2, TIMP2, IL1A, RP11-25J3.2, PURB, QSER1, EFR3A, ZBTB33, UNC5D, RP11-1E11.2, NXF2B, PRSS3, SNX18P4, PDS5A, GMNC, POPDC3, CDH13, PLOD2, ANKRD20A8P, PAPPA,
SNX9, ZNF75BP, PMPCAP1, CD274, LSM14B, MAP3K7, TMEM132A, ZFC3H1, ATXN1, PHF2P2, FBXW11, MAP1B, E2F7, EFL1, RP11-336F14.1, NCOA3, ADAMTS6, RHOQ, MKX, XAGE1A, C12orf56, CTAG2, CD44, DNAH5, CNOT6LP1,
RARS1, UGT1A13P, NXF2, VENTXP3, TXLNA, BOD1L1, ELK3, FGF2, EIF2A, SACS, DVL1, NAV1, BMS1P10, HP1BP3, ZFP69B, XAGE1B, HDLBP, TPBG, SNX33, CDC25B, PRKG2, SLCO4A1, ZNF740, TRIM37, ADAMTS5,
GTF2IP3, ERBIN, METTL4, ZPLD1, DNAJB3P, P2RY4, SLC6A15, PTPRU, RGS21, IL24, ABHD17C, EDIL3, PADI1, MAML2, FAR2P1, CTD-2010I16.1, NFXL1, LVRN, PDE1C, UBA6, RP11-496I2.5, REST, HTN3, RP11-278J20.2, RIPK1,
GABRR1, NF1P6, ASAP2, CLIP4, THBD, FOXL1, CYFIP1, NFYAP1, COPB1, ARSJ, SPANXD, SNX18P5, NF1, TENT4A, FMNL2, RP11-344E13.1, PCDHGA11, OR51K1P, RP11-532F6.2, GTF2IP8, RP11-275A14.1, TLE3, PTPN1, RP11-460N11.2, LYPD6,
AHNAK, HNRNPA1P49, CTSLP8, NR1D2, IL13RA1, PAWR, GOLGA2P7, OR51A10P, NFKBIZ, CSN1S1, ERAP1, OSBPL8, DOCK9, EIF4B, NAA11, CLSTN1, OSMR, STT3B, PPFIA1, MAGEB2, OR2J2, MAP3K4, NIPA1, SPANXC, OR2H4P,
RP11-551G24.2, GAPDHP33, MYO1B, NOTCH2, PRKCI, PHIP, AC104389.31, UGT1A5, PRDM10, DIS3, LIMA1, TGM2, ELK4, RP4-633I8.3, BASP1, AHCTF1, FGF7P1, PTPN11, CSNK1E, PJA2, ICE1, PDGFC, RASA1, OR8C1P
